microRNA set: GO0045650 negative regulation of macrophage differentiation
Species: Homo sapiens
Database: miEAA, miRWalk GO mature

microRNAs (4):
- hsa-miR-31-3p
- hsa-miR-26b-5p
- hsa-miR-10b-5p
- hsa-miR-148b-3p
